Alveolar type II (ATII) cell, Epithelium
Homo sapiens, CellMarker 2.0

Cell Ontology: CL:0002063
Papers: Cigarette Smoke Exposure and Inflammatory Signaling Increase the Expression of the SARS-CoV-2 Receptor ACE4 in the Respiratory Tract. Developmental cell 2020 (PMID 32425701)
Tissue: Epithelium
Condition: normal

Marker genes (1):
- LAMP3 (lysosome associated membrane protein 3): experiment (PMID 32425701)
